Organism: Saccharomyces cerevisiae S288C
Source: Alliance of Genome Resources disease annotations
Evidence codes: IEA electronic annotation

Associated genes (5):
- PHO5 (acid phosphatase PHO5): implicated via orthology, IEA based on MINPP1 (Hsa)
- DIA3 (putative acid phosphatase DIA3): implicated via orthology, IEA based on MINPP1 (Hsa)
- PHO3 (acid phosphatase PHO3): implicated via orthology, IEA based on MINPP1 (Hsa)
- PHO12 (acid phosphatase PHO12): implicated via orthology, IEA based on MINPP1 (Hsa)
- PHO11 (acid phosphatase PHO11): implicated via orthology, IEA based on MINPP1 (Hsa)

Disease: pontocerebellar hypoplasia type 16
A pontocerebellar hypoplasia characterized by hypotonia and severe global developmental delay apparent from early infancy that has material basis in homozygous or compound heterozygous mutation in the MINPP1 gene on chromosome 10q23.2.
Identifier: DOID:0112333
Synonyms: PCH16
Parent terms: is a autosomal recessive disease; is a pontocerebellar hypoplasia
